Organism: Mus musculus
Source: MSigDB 2026.2.Mm, GO biological process

Members (48):
Cd28, 4930438A08Rik, Vsir, Bcl6, Sox12, Hspb1, Ctla2a, Foxp3, Tox, Il2, Yy1, Dusp10, Foxo3, Lgals9, Tnfsf4, Irf1, Zbtb46, Cd44, Lck, Socs1, Lag3, Kat2a, Ncor1, Ambra1, Prdm16,
Cd46, Carmil2, Sh2b3, Klhl25, Lao1, Mdk, Fanca, Kat5, Btn2a2, Pla2g2d, Il2rg, Il4i1, Fancd2, Fut7, Usp44, Tgfb1, Kcnk18, Drosha, Gimap5, Ctla4, Dicer1, Rorc, Gimap3

Gene set: GOBP_REGULATORY_T_CELL_DIFFERENTIATION
regulatory T cell differentiation
Exact source: GO:0045066
